Kinome_3160
Homo sapiens, DSigDB

Evidence: kinase inhibitor profiling, Roche panel

Targets (4):
- FLT4 (fms related receptor tyrosine kinase 4): Ki 5.01187 nM
- AURKB (aurora kinase B): Ki 2.51189 nM
- CLK4 (CDC like kinase 4): Ki 5.01187 nM
- JAK2 (Janus kinase 2): Ki 12.5893 nM
